# congenital myasthenic syndrome 15

Organism: Xenopus laevis
Source: Alliance of Genome Resources disease annotations
Evidence codes: IEA electronic annotation

A congenital myasthenic syndrome characterized by onset of progressive fatigable proximal muscle weakness in childhood that has material basis in compound heterozygous mutation in the ALG14 gene on chromosome 1p21.

Associated genes (2):
- alg14.L (ALG14, UDP-N-acetylglucosaminyltransferase subunit L homeolog): implicated via orthology, IEA based on ALG14 (Hsa)
- alg14.S (ALG14, UDP-N-acetylglucosaminyltransferase subunit S homeolog): implicated via orthology, IEA based on ALG14 (Hsa)

Identifier: DOID:0110658
Synonyms: CMS15; CMSWTA; congenital myasthenic syndrome 15 without tubular aggregates; congenital myasthenic syndrome without tubular aggregates
Parent terms: is a autosomal recessive disease; is a congenital myasthenic syndrome
